# RUNX3 (RUNX family transcription factor 3)

Organism: Homo sapiens
Source: ChEA3 tissue library, retina
Content: genes co-expressed with the factor in samples of this tissue

Co-expressed genes (300):
AC016909.2, LRRC10, RP11-17E4.1, SLIRP-OT1, RP1-27O5.3, VRTN, RP11-23J9.7, PANO1, HMGB3P14, MDS2, ELOCP33, RP11-72B4.2, RP11-365F18.3, AC093826.1, AC008686.1, SSUH2, RP11-503N18.5, APOF, RP11-358L22.2, MYO1G, POLHP1, RP11-462B18.1, RPL23AP23, RP11-668G10.2, RP11-613H2.1,
CDCA4P4, AC004980.10, AP000866.1, C6orf163, OR7E59P, DPY19L1P2, RP11-491H9.3, ASB14, RP1-102G20.2, PMCHL1, ENPP6, AC131263.1, GDF7, AACSP1, ABCG5, SCB-64M4.1, RP11-12A20.6, RAD51AP1P1, MTCO1P42, ALG1L2, RP11-382D8.3, FAM110D, NDE1P2, IFIT6P, OTUD6A,
RP11-310N16.1, RP11-34P1.1, IL12B, IFNNP, BTBD7P1, TERB2, RP4-673D20.3, HTATSF1P1, RP1-228P16.7, DNAJA1P4, MINAR2, ABC14-864958H18.2, ADAMTS8, FTH1P25, VPS26BP1, RNF222, NEPNP, CES3, ANKRD22, SPMIP2, FGF23, LRRC9, RP11-114G11.3, CD247, VN1R2,
GS1-124K5.2, DHRS4L1, NYAP2, CCDC27, GCM1, GYPB, FAM86B1, RP11-787P24.4, PBLD, CROCCP2, FAM27E3, RP11-570L14.1, CAMKMT, RP11-339B9.1, RABIF, CIROZ, CACYBPP1, SAMD13, OR2D3, MFSD2B, RP5-828K20.1, RPEP3, TSBP1, RP1-206D15.5, RP11-331G2.6,
RP11-241F15.3, RP11-296O14.1, EXOC3L2, EIF3LP1, LCK, AC002543.2, RP11-777B9.4, RP5-1092L12.2, SLC60A2P1, DIP2C-AS1, OR51I2, CLEC4C, ERP27, XRCC6P4, PRR23C, RP11-617J18.1, KLB, AC007899.3, AC008759.1, USP29, RP11-831F12.3, SSX13P, HBG1, MIXL1, CIBAR1P2,
RP11-350G24.2, ARIH2OS, ICAM4, FAM90A17, CHRND, LDHBP1, A1CF, TRIM51BP, CRIPTO3, CLEC1B, GALNTL6, RPL3P3, RP13-93L13.2, AL133244.1, RP1-34B20.19, MAP2K4P1, KLF3P1, PHACTR2P1, RP11-777B9.1, RP11-224O19.5, CTC-280C13.1, RP11-507M3.1, RAD52, C8orf74, PRR13P2,
GXYLT1P4, RP11-349A22.2, OR2B6, RP13-580B18.1, ATP8B4, RP11-358D17.1, GRIP2, RP11-728K20.1, AGMO, TMPRSS11GP, KB-1980E6.2, ZBTB49, AC108868.3, COL10A1, OR1F12P, OR52P2P, C1orf146, RP11-54P19.1, DOK2, FMO9P, AGAP12P, LRRC69, NDUFA3P3, COX5BP3, ANO3,
MTCO2P15, OR55B1P, SPATA31G1, RP5-964H19.2, RP11-119H12.3, RP11-309P22.1, HARBI1, POMK, RAD9B, ODCP, PHOX2B, STAB1, TYW2, MAGEB10, HMGB1P21, RP11-8L18.2, RP5-994D16.11, PTPN7, MMP7, RP11-545M17.2, SETP11, ERN2, MTND4P30, TTBK1, RP11-432M8.18,
CALHM1, RP11-328C8.2, RP11-157F20.1, IGHVII-20-3, RP11-279O22.1, ARHGAP30, CXADRP3, FCRL6, AKAP3, PRSS40A, AC006987.6, CH17-333M13.1, AC005086.1, RPSAP72, EIF4A2P2, TEX56P, GRM4, ACTR3BP4, AC018512.1, CAGE1, GPR68, RP5-979D14.1, DNAAF6, SLC2A9, RP11-177B4.1,
INGX, UBTFL11, RP11-666A1.7, RESP18, CIMAP2, ITIH4, RP11-1109M24.7, SNAI1P1, ARGFXP2, RP11-141C7.5, CNPY1, RP11-864N7.1, RP11-216M21.1, OVCH1, NLRP12, FAM162B, AC073657.1, UGT1A7, SPACA7, HSPE1P10, FTLP6, RP11-463C8.5, GCNT4, DHRS12, RP11-362F19.2,
RP11-1J11.1, CTD-3006G17.2, CLDN18, BP-2189O9.2, AC092159.1, RP11-266L9.1, FAM9B, RP1-92C4.1, LARP1P1, RP11-254B13.4, VIL1, ALLC, DPEP2, KCNH4, ATP8A2P3, AC007238.1, CDHR2, IGKV3-11, SLC35F3, RPL21P44, RP1-190J20.2, DPPA2, RASIP1, CTB-152G17.4, PMS2P11,
RP11-169K17.2, TSGA13, DDX11L16, FOLH1, SYT14, RP11-449H3.1, CGA, CTD-2353N24.1, SNRPGP12, ZNF479, MIOX, HNRNPA3P9, RP11-477J21.2, C3orf86P, SPZ1, NPC1L1, RP11-333E13.4, RP11-325E5.4, RP4-816N1.8, IGHVII-23-1, AC107081.1, SELENOV, RP11-719K4.7, PTPN20CP, MAP1LC3P
